Disease: NIT1-related cerebral small vessel disease
Species: Homo sapiens
Database: Orphanet rare diseases and associated genes
Identifier: ORPHA:728764
Parent terms: is a Disorder of the gamma-glutamyl cycle; is a Genetic cerebral small vessel disease

Associated genes (1):
- NIT1 (nitrilase 1): disease-causing germline mutation(s), PMID:38430071
